# esophagus vascular element

Organism: Mus musculus
Source: Alliance of Genome Resources curated wild-type expression
Aspect: anatomical structure

Genes expressed here (1):
- Foxo1 (forkhead box O1): (TS24, knock-in reporter) PMID:21397048

Identifier: EMAPA:16838
Parent terms: is a alimentary system vascular element; part of esophagus
